# Epcam+, Lung

Organism: Homo sapiens
Source: singleCellBase
Tissue: Lung

Markers, PMID 32891189 (1):
- AT1

Papers: Organoids Model Transcriptional Hallmarks of Oncogenic KRAS Activation in Lung Epithelial Progenitor Cells
